# surface glial cell

Organism: Drosophila melanogaster
Source: Alliance of Genome Resources curated wild-type expression

Any glial cell that is part of (either layer of) the perineurium, which surrounds the entire nervous system (Kremer et al., 2017).

Genes expressed here (1):
- repo (reversed polarity): (embryonic stage 17, immunohistochemistry) PMID:7607085; (dorsal closure stage, immunohistochemistry) PMID:7607085; 13 more

Further genes annotated to more specific terms (207):
AdamTS-A Agps Ald1 apt ase asf1 asp babos bdl BEAF-32 bero bi Bsg btd Bub3 cas CASK Cdk1 CG10359 CG10444 CG10702 CG11164 CG11426 CG11670 CG11902
CG12702 CG13912 CG14042 CG18417 CG2310 CG3036 CG31221 CG3168 CG44247 CG4829 CG4854 CG5080 CG6126 CG6225 CG6693 CG8036 CG8142 CG9135 Cont ct CycB3 CycE daw Dg Dh31-R
DIP-epsilon Dll dlp Dmtn dnk Dr dUTPase E2f1 Eaat1 en fabp for ftz fz3 fzr fzy Gabat Galphai gb gce gcm gcm2 gem geminin Gli
Gs2 H15 hkb how hry Hsp27 Ibf2 Ilk Ilp2 ImpL2 Indy insv Inx2 IP3K2 Ip6k Ipo9 ITP kcc Klp61F Klp67A klu Lac lama LanA lig
loco M1BP Manf mars Mcm3 Mcm5 Mdr65 Mes2 MFS14 MFS3 mir-8 mira mirr Mmp2 Moe moody Nagk Ncc69 ncd NetB neur NimC4 Nrg nrv2 Nrx-IV
Ntan1 Oatp58Dc Oda Orc2 Orc5 pain path pav PCNA per pita pnt PolD1 prc pros Pura PyK Rab1 Rab10 Rab11 Rab14 Rab18 Rab19 Rab2 Rab23
Rab3 Rab30 Rab35 Rab39 Rab4 Rab5 Rab6 Rab7 Rab8 Rab9 RabX1 RabX4 RabX6 Ran RanGAP rb Rcc1 RhoGEF4 RnrL RnrS Roc2 Rrp1 salm schlank scra
sd Sdr shg Slbp SMC2 SNF4Agamma SP555 SPARC spin stai su(Hw) svp sws tim timeout tou toy Treh Tret1-1 trx Tsp42Ed unpg Vdup1 Vha55 vkg
Vmat wg wrapper WRNexo yki zfh1 zyd

Identifier: FBbt:00005152
Synonyms: glial cell of the perineurium
Parent terms: is a glial cell; part of perineurium
Child terms with annotated genes: CNS surface glial cell (160); subperineurial glial cell (57); perineurial glial cell (33); larval lateral VNC surface glial cell (50); larval surface glial cell (89); adult surface glial cell (29)
